autosomal dominant intellectual developmental disorder 51
Homo sapiens, Alliance of Genome Resources disease annotations

An autosomal dominant intellectual developmental disorder that has material basis in heterozygous mutation in the KMT5B gene on chromosome 11q13.

Identifier: DOID:0080232
Synonyms: autosomal dominant mental retardation 51; INTELLECTUAL DISABILITY, AUTOSOMAL DOMINANT 51; KMT5B-RELATED CONDITION; KMT5B-RELATED DISORDERS; MRD51
Parent terms: is a autosomal dominant intellectual developmental disorder
Evidence codes: IAGP association of genotype and phenotype

Associated genes (1):
- KMT5B (lysine methyltransferase 5B): implicated, IAGP
